Organism: Homo sapiens
Source: Enrichr library lncHUB lncRNA Co-Expression
Set type: genes whose expression correlates most with the named gene across public RNA-seq samples
Resource: https://amp.pharm.mssm.edu/lnchub/

Genes (100):
PARS2, ZFP92, CHERP, OST4, PINLYP, OTUB1, MED26, ARL6IP6, LIPT2, MRPL4, MED30, DOK5, CTXN1, BRD4, PRKCI, ZNF771, CHCHD3, IER5L, NUAK2, GARIN5A, AGBL5, TMEM201, SLBP, MEIS1, LPAR3,
KIF20A, ZNF414, DCAF15, H2AX, CTU1, SAMD1, MYL6B, E2F1, KCNK15, RPS10-NUDT3, TMEM39B, MIF, CHODL, WT1, PRR7, LYPD1, ZNF503, MCM2, KLHL14, VDAC2, ZBTB45, RNF212, IRF2BPL, CKS2, MFSD11,
ERF, PRICKLE3, FOLR1, BTF3L4, SPON1, ST6GALNAC5, MRPL3, HOXD4, CHRAC1, KLK7, RAVER1, TIMMDC1, CDKN2A, MAP1S, GPR39, BTG3, F8A2, GET3, RHEB, CDK16, ASF1B, TATDN1, CDCA4, NR2F6, CDC20,
EMX2, ELK1, MEX3D, MUC16, CDKN2C, SOX12, AHDC1, RPS10, C4orf46, CHAF1B, C21orf91, ZNF628, RBM38, KLK8, ATP6V1B1, YBX1, RFX1, HOXD3, THAP10, HSF1, RCN2, UBE2S, ZSWIM4, DDA1, WIZ

Gene list: BTG3-AS1
